Set: Terpenoid backbone biosynthesis
Species: Drosophila melanogaster
Database: FlyEnrichr library KEGG 2019
Set type: genes taking part in a curated pathway

Genes (27):
- Acat1 (Acetyl-CoA acetyltransferase 1)
- Acat2 (Acetyl-CoA acetyltransferase 2)
- Antdh (Antennal dehydrogenase)
- CG10962 (uncharacterized protein)
- CG3301 (uncharacterized protein)
- CG40485 (uncharacterized protein)
- CG40486 (uncharacterized protein)
- CG8757 (uncharacterized protein)
- CG9150 (uncharacterized protein)
- CG9360 (uncharacterized protein)
- Dhdds (Dehydrodolichyl diphosphate synthase subunit)
- Fnta (Farnesyl transferase alpha subunit)
- Fntb (Farnesyl transferase beta subunit)
- Fpps (Farnesyl pyrophosphate synthase)
- Hmgcr (HMG Coenzyme A reductase)
- Hmgs (HMG Coenzyme A synthase)
- Icmt (Isoprenylcysteine carboxyl methyltransferase)
- Idi (Isopentenyl-diphosphate delta isomerase)
- Mvd (Mevalonate diphosphate decarboxylase)
- Mvk (Mevalonate kinase)
- Pdss2 (Decaprenyl diphosphate synthase subunit 2)
- Pmvk (Phosphomevalonate kinase)
- qless (qless)
- qm (quemao)
- Sras (severas)
- ste24a (prenyl protease type I)
- Tango14 (Transport and Golgi organization 14)
